# transforming growth factor beta receptor signaling pathway (GO:0007179)

Organism: Danio rerio
Source: FishEnrichr library GO Biological Process 2018
Set type: genes annotated to a Gene Ontology biological process

Genes (27):
- LOC100331938
- acvr1l (activin A receptor, type 1 like)
- acvr2ba (activin A receptor type 2Ba)
- tgfb3 (transforming growth factor, beta 3)
- acvrl1 (activin A receptor like type 1)
- dusp22b (dual specificity phosphatase 22b)
- bmpr1aa (bone morphogenetic protein receptor type 1Aa)
- bmpr1ab (bone morphogenetic protein receptor type 1Ab)
- bmpr2b (bone morphogenetic protein receptor type 2b)
- tgfb1b (transforming growth factor, beta 1b)
- acvr1ba (activin A receptor type 1Ba)
- tgfbr1a (transforming growth factor, beta receptor 1 a)
- si:dkey-101k6
- tgfbr1b (transforming growth factor, beta receptor 1 b)
- bmpr2a (bone morphogenetic protein receptor type 2a)
- dynlrb1 (dynein, light chain, roadblock-type 1)
- tgfb5 (transforming growth factor, beta 5)
- dusp22a (dual specificity phosphatase 22a)
- acvr2aa (activin A receptor type 2Aa)
- tgfb2 (transforming growth factor, beta 2)
- acvr2ab (activin A receptor type 2Ab)
- mstnb (myostatin b)
- tgfb1a (transforming growth factor, beta 1a)
- bmpr1ba (bone morphogenetic protein receptor type 1Ba)
- bmpr1bb (bone morphogenetic protein receptor type 1Bb)
- tgfbr2b (transforming growth factor beta receptor 2b)
- acvr1bb (activin A receptor type 1Bb)
